Jensen COMPARTMENTS
Organism: Homo sapiens
Source: Enrichr
Each entry lists proteins located in a subcellular compartment.

## pi-body
Genes: TDRKH, PIWIL2, TDRD1, DDX4, ASZ1, MOV10L1

## post-mRNA release spliceosomal complex
Genes: XAB2, GCFC2, ISY1, SYF2, TFIP11, CRNKL1

## pre-snoRNP complex
Genes: NOP58, NUFIP1, PIH1D1, TAF9, NOP56

## preribosome, small subunit precursor
Genes: NOP14, LTV1, RRP1, NOC4L, TSR1, RRP1B, UTP20, FTSJ3

## proton-transporting ATP synthase complex, catalytic core F(1)
Genes: ATP5F1D, ATP5F1B, ATP5F1EP2, ATP5F1A, ATP5F1C

## proton-transporting V-type ATPase, V1 domain
Genes: ATP6AP1L, ATP6V1A, ATP6AP1, ATP6V1F, ATP6V1H, ATP6V1B1, ATP6V1C2, ATP6V1B2

## spectrin-associated cytoskeleton
Genes: SPTA1, EPB41, DMTN, RHBG, ANK1, SPTB, SPTBN1

## tRNA-splicing ligase complex
Genes: TSLIG3A, DDX1, TSLIG1, RTRAF, TSLIG3B, TSLIG2, RTCB

## tetraspanin-enriched microdomain
Genes: TSPAN15, TSPAN14, TSPAN9, ADAM10, SCIMP, TSPAN33

## AP-2 adaptor complex
Genes: SGIP1, AP2B1, AP2S1, EPS15, AP2A2, SLC18A3, AP2M1

## AP-3 adaptor complex
Genes: VPS41, AP3S1, AP3D1, AP3B2, AP3S2, AP3B1, VPS39

## ATP-binding cassette (ABC) transporter complex
Genes: ABCA2, ABCG8, ABCA7, ABCB8, ABCB6, ABCG5, ABCF2

## Alveolar lamellar body
Genes: ABCA3, NAPSA, LAMP1, LAMP3, CTSH, RAB7A

## Apical cortex
Genes: TCHP, PRKCZ, GM2A, NLRP5, HAMP, FABP1

## Astrocyte projection
Genes: APP, PINK1, ADGRG1, MT3, SLC17A8, KCNK2, EZR, EIF2S1

## Asymmetric synapse
Genes: ARFGEF2, CHRM3, CHRM1, GRM7, GSG1L, ADORA1

## Autolysosome
Genes: MAP1LC3A, LAMP2, LRRK2, FTH1, PIK3C3, SQSTM1, FTL

## Axon hillock
Genes: SPTBN4, TPX2, PRKCZ, AURKA, NDEL1, CCK

## BBSome
Genes: BBS2, BBS1, TTC8, BBIP1, BBS7, BBS5, BBS4

## BRCA1-A complex
Genes: ABRAXAS1, BABAM1, BABAM2, UIMC1, BRCC3, BRCA1

## Basement membrane collagen trimer
Genes: COL4A1, COL4A3, COL15A1, COL4A2, COL4A5, COL8A1, COL4A6

## Bleb
Genes: P2RX7, PANX1, ROCK1, FMNL1, FHOD1, TPM1

## Box H/ACA RNP complex
Genes: DKC1, GAR1, NOP10, NHP2

## CD95 death-inducing signaling complex
Genes: FAF1, CASP10, FAS, CFLAR, FADD

## COPII vesicle coat
Genes: SEC24A, SEC23B, SEC24C, SEC24B, SEC23A, VMA21, SEC31A, TMED7

## CRD-mediated mRNA stability complex
Genes: DHX9, HNRNPU, YBX1, CSDE1, IGF2BP1

## CatSper complex
Genes: CATSPER2, CATSPER1, CATSPER4, CATSPERD, CATSPER3, CATSPERG, HSPA2, CATSPERE

## Catalytic step 1 spliceosome
Genes: XAB2, ISY1-RAB43, ISY1, CWC22, CRNKL1, RBM22, BCAS2

## Catenin complex
Genes: APC2, APC, CDH2, CDH1, CTNNB1, CTNNA1, NECTIN1

## Cdc73/Paf1 complex
Genes: SKIC8, CTR9, LEO1, RTF1, PEX2, CDC73

## Cell body fiber
Genes: SPTBN4, KCNJ11, PENK, SRD5A1, HTR2A, SACS

## Cell envelope
Genes: B4GALT1, P2RX1, MIGA2, MIGA1, DAG1, HRNR

## Cell tip
Genes: GRM6, TRPM1, SLC32A1, EZR, RAB8B, PI4K2A

## Central element
Genes: SYCE3, SYCE1, INCENP, SYCP1, TEX11, TEX12

## Chromaffin granule
Genes: CHGA, SYT2, SYT1, DBH, CLU

## Chromatin silencing complex
Genes: RRP8, BAHCC1, BAHD1, SUV39H1, TNRC18, SIRT1, SIRT2, SMARCA5

## Ciliary rootlet
Genes: APP, KLC3, KIF5C, KIF5B, CROCC, RAB28, PSEN1

## Clathrin coat of endocytic vesicle
Genes: SGIP1, AP2S1, EPS15, AP2A2, AP2A1, EPN2, SLC18A3, AP2M1

## Collagen network
Genes: COL4A1, COL4A3, COL4A2, COL4A5, COL8A1, COL4A6

## Collagen type IV trimer
Genes: COL4A3, COL4A2, COL4A5, COL4A4, COL4A6

